Organism: Canis lupus familiaris
Source: Gene Ontology annotations
Aspect: biological process
Evidence codes: IEA electronic annotation

Genes annotated directly (3):
- SCN5A (sodium voltage-gated channel alpha subunit 5): involved in, IEA
- CACNA1D (calcium voltage-gated channel subunit alpha1 D): involved in, IEA
- HCN4 (hyperpolarization activated cyclic nucleotide gated potassium channel 4): involved in, IEA

GO term: membrane depolarization during SA node cell action potential
The process in which SA node cardiac muscle cell membrane potential changes in the depolarizing direction from the negative resting potential towards the positive membrane potential that will be the peak of the action potential.
Identifier: GO:0086046
Synonyms: membrane depolarization involved in regulation of SA node cardiac muscle cell action potential; membrane depolarization involved in regulation of SAN cardiac muscle cell action potential; membrane depolarization involved in regulation of sinoatrial node cardiac muscle cell action potential
Parent terms: is a membrane depolarization during cardiac muscle cell action potential; part of SA node cell action potential
